type B gastrin/cholecystokinin receptor binding
Macaca mulatta, Gene Ontology annotations

Binding to a type B gastrin/cholecystokinin receptor.

Identifier: GO:0031741
Parent terms: is a cholecystokinin receptor binding
Aspect: molecular function
Evidence codes: IEA electronic annotation

Genes annotated directly (1):
- CCKBR (cholecystokinin B receptor): enables, IEA
